RNA splicing, via transesterification reactions with bulged adenosine as nucleophile (GO:0000377)
Danio rerio, FishEnrichr library GO Biological Process 2018

Set type: genes annotated to a Gene Ontology biological process

Genes (51):
- bud31 (BUD31 spliceosome associated protein)
- crnkl1 (crooked neck pre-mRNA splicing factor 1)
- cwc15 (CWC15 spliceosome associated protein)
- cwc22 (CWC22 spliceosome associated protein)
- dbr1 (debranching RNA lariats 1)
- ddx46 (DEAD-box helicase 46)
- dhx38 (DEAH-box helicase 38)
- dhx40 (DEAH-box helicase 40)
- eftud2 (elongation factor Tu GTP binding domain containing 2)
- hnrnpa3 (heterogeneous nuclear ribonucleoprotein A3)
- htatsf1 (HIV-1 Tat specific factor 1)
- lsm2 (LSM2 homolog, U6 small nuclear RNA and mRNA degradation associated)
- lsm8 (LSM8 homolog, U6 small nuclear RNA associated)
- mettl3 (methyltransferase like 3)
- ncbp2 (nuclear cap binding protein subunit 2)
- nono (non-POU domain containing, octamer-binding)
- phf5a (PHD finger protein 5A)
- plrg1 (pleiotropic regulator 1)
- prpf3 (PRP3 pre-mRNA processing factor 3 homolog (yeast))
- prpf4 (pre-mRNA splicing tri-snRNP complex factor PRPF4)
- prpf40a (PRP40 pre-mRNA processing factor 40 homolog A)
- prpf6 (PRP6 pre-mRNA processing factor 6 homolog (S. cerevisiae))
- pspc1 (paraspeckle component 1)
- raver1 (ribonucleoprotein, PTB-binding 1)
- raver2 (ribonucleoprotein, PTB-binding 2)
- rbm15 (RNA binding motif protein 15)
- rbm15b (RNA binding motif protein 15B)
- rbmx (RNA binding motif protein X-linked)
- rnps1 (RNA binding protein S1, serine-rich domain)
- sart3 (spliceosome associated factor 3, U4/U6 recycling protein)
- sf3a3 (splicing factor 3a, subunit 3)
- sfpq (splicing factor proline/glutamine-rich)
- si:dkeyp-69c1
- smn1 (survival of motor neuron 1, telomeric)
- snrnp200 (small nuclear ribonucleoprotein 200 (U5))
- snrnp35 (small nuclear ribonucleoprotein 35 (U11/U12))
- snrnp70 (small nuclear ribonucleoprotein 70 (U1))
- snrpa (small nuclear ribonucleoprotein polypeptide A)
- snrpa1 (small nuclear ribonucleoprotein polypeptide A')
- snrpb (small nuclear ribonucleoprotein polypeptides B and B1)
- snrpb2 (small nuclear ribonucleoprotein polypeptide B2)
- snrpf (small nuclear ribonucleoprotein polypeptide F)
- snrpg (small nuclear ribonucleoprotein polypeptide G)
- snu13a (SNU13 homolog, small nuclear ribonucleoprotein a (U4/U6.U5))
- snu13b (SNU13 homolog, small nuclear ribonucleoprotein b (U4/U6.U5))
- spen (spen family transcriptional repressor)
- syf2 (SYF2 pre-mRNA-splicing factor)
- u2af1 (U2 small nuclear RNA auxiliary factor 1)
- ubl5 (ubiquitin like protein 5)
- xab2 (XPA binding protein 2)
- zcrb1 (zinc finger CCHC-type and RNA binding motif 1)
